Organism: Rattus norvegicus
Source: Rat Genome Database disease ontology annotations
Evidence codes: ISO sequence orthology

Genes annotated directly (1):
- Antxr1 (ANTXR cell adhesion molecule 1): ISO from CTD; ISO from ClinVar PMID:23602711; ISO PMID:23602711 | susceptibility, ISO from OMIM

Disease: GAPO syndrome
A syndrome characterized by growth retardation, alopecia, pseudoanodontia and ocular manifestations that has material basis in homozygous or compound heterozygous mutation in the ANTXR1 gene on chromosome 2p13.3.
Identifier: DOID:0112249
Synonyms: GAPOS; growth delay-alopecia-pseudoanodontia-optic atrophy syndrome; Growth Retardation, Alopecia, Pseudoanodontia and Optic Atrophy; Odontotrichomelic Syndrome; tetramelic deficiencies, ectodermal dysplasia, deformed ears, and other abnormalities
Parent terms: is a autosomal recessive disease; is a anodontia; is a syndrome; is a Hereditary Optic Atrophies; is a Growth Disorders; is a alopecia
